maltose:proton symporter activity
Arabidopsis thaliana, Gene Ontology annotations

Enables the transfer of a solute or solutes from one side of a membrane to the other according to the reaction: maltose(out) + H+(out) = maltose(in) + H+(in).

Identifier: GO:0005364
Synonyms: maltose:hydrogen symporter activity
Parent terms: is a carbohydrate:proton symporter activity; is a maltose transmembrane transporter activity
Aspect: molecular function
Evidence codes: IDA direct assay

Genes annotated directly (1):
- SUC9 (sucrose-proton symporter 9): enables, IDA PMID:17098854
